# MESP2

Organism: Homo sapiens
Source: Harmonizome dataset Pathway Commons Protein-Protein Interactions
Set type: interacting protein
Association: protein-protein associations from low-throughput or high-throughput protein-protein interaction data
Measurement: association by data aggregation

mesoderm posterior basic helix-loop-helix transcription factor 2. This gene encodes a member of the bHLH family of transcription factors and plays a key role in defining the rostrocaudal patterning of somites via interactions with multiple Notch signaling pathways. This gene is expressed in the anterior presomitic mesoderm and is downregulated immediately after the formation of segmented somites. This gene also plays a role in the formation of epithelial somitic mesoderm and cardiac mesoderm. Mutations in the MESP2 gene cause autosomal recessive spondylocostal dystosis 2 (SCD02). [provided by RefSeq, Oct 2008] (NCBI Entrez Gene Database, 145873)

Genes (1):
NRF1

Link: http://www.ncbi.nlm.nih.gov/gene/145873
